# ZBTB2 (zinc finger and BTB domain containing 2)

Organism: Homo sapiens
Source: ChEA3 tissue library, other lower GI
Content: genes co-expressed with the factor in samples of this tissue

Co-expressed genes (300):
PPP3R1, RNF11, UBE2D3, MARCHF5, SLC71A1, PPP3CB, BTBD1, DESI2, UBE2G1, SCYL2, PAIP1, SLC25A46, UBTD2, TNKS2, KCTD9, UBQLN1, TWF1, WDR26, ZBTB33, ZXDB, VAMP7, FAM8A1, SEL1L, RB1, MAP3K7,
PRDM10, TRMT1L, MEX3C, PRKCI, TBC1D23, CUL4B, FBXO11, MTMR6, SOS1, GSK3B, TAF5, ATAD1, G3BP2, STRN, YES1, RNF139, NEK7, POLR2M, RNF38, CPNE3, C5orf22, RBM18, RBM27, ETV3, GABPA,
BPNT2, HS2ST1, USO1, LEMD3, LANCL1, C5orf15, VTA1, BNIP2, RAB10, WDFY1, ZMYND11, FBXL3, PDCD6IP, CPOX, TMED7, EFR3A, MOSPD2, TMEM87B, PJA2, CCNJ, C6orf120, TADA1, RAB12, PRRC1, TMX3,
CNOT6, MAPK8, ZKSCAN8, MANEA, ZFP91, CEP120, WAC, UBA3, ZNF12, PIGK, SLC30A9, RRM2B, NAA30, FRS2, MINPP1, NRAS, ATP6V1C1, SEPTIN10, PPP4R3B, CUL3, FHIP2A, DCLRE1A, FEM1B, HAUS6, DCUN1D4,
DPP8, GNA13, GRSF1, RANBP9, PAK2, TNPO1, TMEM117, CGGBP1, UBE4A, CUL2, FKTN, DCTN4, FBXO30, RBBP9, IPO8, PRKAR1A, ABCE1, OSBPL11, PPM1A, LATS1, OPA1, ZNF25, ABHD13, SMIM13, YTHDC2,
CCDC50, ASB7, SIRT1, HCFC2, UBXN2B, CACNA2D1, ARMC1, RWDD4, FBXL17, NEDD1, UBA5, KPNA4, ZBTB6, PUM2, PRKAA1, TMEM64, IMPACT, UBL3, TRAPPC13, ZHX1, SMARCA5, RAB22A, ATF2, FOXJ3, ANKRD13C,
NFYA, RAB6A, UBE2J1, C2CD5, ADAM10, LYSMD3, RFX7, DDX3X, ZBTB11, BMI1, EIF2A, VAPA, RAP2A, CHUK, ZNF449, TBCEL, SLC22A15, IPO7, PNRC2, PLEKHA8, MTMR2, WDR47, MTFR1, CDK8, ELMOD2,
CLDND1, TBK1, UBP1, MMGT1, CDC50A, PICALM, RP11-835E18.4, AZIN1, DCUN1D1, TENT2, FMR1, TTC13, FAR1, YWHAZ, ZMPSTE24, SERINC1, EXOC5, FBXO28, SLC71A2, CAPZA1, ABI1, KLHL9, PTPN11, ZBTB21, ZNF697,
ZNF770, ADAM17, YWHAQ, MIER3, SRP9, SLC35A5, TMEM263, PLPP6, TIGD7, LAMTOR3, LRRC40, ERO1B, LTN1, ZC3H7A, ANKIB1, MBTD1, SLC30A6, EGLN1, FAM20B, GNPDA2, ARHGAP42, DCK, ARL15, PYURF, UHMK1,
TMED2, CMTR2, SAMTOR, HSPA13, NEMP1, ASAP2, SMAD4, AFF4, TMEM184C, QKI, FEM1C, PTBP3, ACTR3, POT1, RHOT1, CSDE1, SPATA31H1, TMED8, RMP64, PLAA, GTF2A1, BRAF, ZBTB41, MAP3K2, PPP2R2A,
VAMP4, PHF10, MICU2, TBC1D15, LIG4, RAB5A, RCOR3, AK3, FBXO3, MARCHF7, TOMM70, AGPS, SS18, SLC36A4, GSPT1, ZNF146, USPL1, ZNF664, ARF6, SEC24B, ZBTB26, PAX6, IGIP, SMARCAD1, COG6,
CHIC1, ABHD17B, RIMOC1, ARHGAP12, MFAP3, NUP54, RNF111, ZFP1, SLC19A2, ITGB1, MSL2, CD46, SNX14, CALM2P2, KIF5B, EPC2, NDFIP1, ZNF181, TRUB1, ZNF24, TRAPPC6B, TRAPPC8, CDK19, SCOC, ITGAV
